Transcription factor: NBN (nibrin)
Organism: Homo sapiens
Source: TFLink, small- and large-scale evidence (part 2 of 3)

Targets, continued:
GRWD1, GSE1, GSK3A, GSK3B, GSN, GSPT1, GSR, GSS, GSTA4, GSTCD, GSTM1, GSTM4, GSTO1, GSTP1, GTF2A1, GTF2B, GTF2E1, GTF2E2, GTF2F2, GTF2H1, GTF2H2C, GTF2H3, GTF2H4, GTF2H5, GTF2I,
GTF2IRD1, GTF3A, GTF3C1, GTF3C2, GTF3C3, GTF3C4, GTF3C5, GTF3C6, GTPBP1, GTPBP10, GTPBP2, GTPBP3, GTPBP4, GTPBP8, GTSE1, GTSF1, GTSF1L, GUCD1, GUF1, GUK1, GULP1, GUSB, GVQW3, GXYLT1, GXYLT2,
GYPB, GYPC, GYS1, GZF1, H1-0, H1-10, H1-2, H1-3, H2AC11, H2AC12, H2AC20, H2AC21, H2AC25, H2AC4, H2AC6, H2AC7, H2AJ, H2AZ1, H2AZ2, H2BC11, H2BC12, H2BC13, H2BC14, H2BC15, H2BC18,
H2BC21, H2BC26, H2BC4, H2BC5, H2BC9, H3-3A, H3C1, H4C1, H6PD, HACD2, HACD3, HACE1, HACL1, HACL2, HADH, HADHA, HADHB, HAGH, HAPSTR1, HARS2, HASPIN, HAT1, HAUS1, HAUS2, HAUS3,
HAUS4, HAUS5, HAUS6, HAUS7, HAUS8, HAVCR2, HAX1, HBA1, HBD, HBEGF, HBG2, HBP1, HBZ, HCCS, HCFC1, HCFC2, HCST, HDAC1, HDAC2, HDAC3, HDAC4, HDAC5, HDAC6, HDAC7, HDAC8,
HDDC2, HDGF, HDGFL2, HDGFL3, HDHD2, HDLBP, HEATR1, HEATR3, HEATR5A, HEATR5B, HEBP2, HECA, HECTD1, HECTD2, HECTD3, HECTD4, HELB, HELQ, HEMGN, HEMK1, HEMK2, HEPH, HERC1, HERC3, HERC4,
HERPUD1, HES1, HES4, HES7, HESX1, HEXA, HEXIM1, HEXIM2, HEY2, HFM1, HGH1, HGSNAT, HIBADH, HID1, HIF1AN, HIGD1A, HIGD2B, HIKESHI, HILPDA, HINFP, HINT2, HINT3, HIP1, HIPK1, HIRA,
HIRIP3, HIVEP1, HJURP, HJV, HK2, HLA-DMA, HLA-DMB, HLA-F, HLTF, HMBOX1, HMBS, HMCES, HMCN1, HMG20A, HMGA1, HMGB1, HMGB2, HMGCR, HMGCS1, HMGN1, HMGN2, HMGN4, HMGXB3, HMGXB4, HMMR,
HMOX2, HMX3, HNF1B, HNMT, HNRNPA0, HNRNPA1, HNRNPA2B1, HNRNPA3, HNRNPAB, HNRNPC, HNRNPD, HNRNPDL, HNRNPF, HNRNPH2, HNRNPH3, HNRNPK, HNRNPL, HNRNPLL, HNRNPM, HNRNPR, HNRNPU, HNRNPUL1, HNRNPUL2, HNRNPUL2-BSCL2, HOMER1,
HOMER2, HOMEZ, HOOK1, HOOK2, HOOK3, HOXB2, HOXB3, HOXB4, HOXB6, HOXB9, HOXC10, HOXC13, HOXC5, HOXC6, HOXC9, HP1BP3, HPCAL1, HPF1, HPS3, HPS4, HPS5, HPS6, HRC, HROB, HS1BP3,
HS2ST1, HS3ST3A1, HS3ST3B1, HSCB, HSD17B10, HSD17B11, HSD17B14, HSD17B4, HSD17B6, HSDL2, HSP90AA1, HSP90AB1, HSPA13, HSPA14, HSPA1A, HSPA1B, HSPA1L, HSPA4, HSPA4L, HSPA5, HSPA6, HSPA8, HSPA9, HSPB1, HSPB2,
HSPB2-C11orf52, HSPB9, HSPBAP1, HSPBP1, HSPE1, HSPE1-MOB4, HSPG2, HSPH1, HTATIP2, HTATSF1, HTD2, HTR5A, HTRA2, HUS1, HUS1B, HUWE1, HYAL2, HYAL3, HYCC1, HYCC2, HYOU1, HYPK, IARS1, IARS2, IBA57,
IBTK, ICAM1, ICAM2, ICAM4, ICAM5, ICE2, ICMT, ID1, ID2, ID3, IDE, IDH1, IDH3A, IDH3B, IDH3G, IDI1, IDNK, IDUA, IER2, IER3, IER3IP1, IER5, IFI16, IFI27L1, IFI30,
IFI35, IFI6, IFIH1, IFIT3, IFIT5, IFITM1, IFITM3, IFNAR1, IFNGR1, IFRD1, IFRD2, IFT140, IFT172, IFT20, IFT25, IFT38, IFT46, IFT52, IFT56, IFT57, IFT70B, IFT74, IFT80, IFT81, IGBP1,
IGF2BP1, IGF2BP2, IGF2BP3, IGF2R, IGFBP4, IGHMBP2, IGHV5-51, IGLV3-19, IGLV6-57, IGSF3, IK, IKBIP, IKBKB, IKZF3, IKZF4, IKZF5, IL10RA, IL12B, IL12RB1, IL15RA, IL17RA, IL17RC, IL18R1, IL18RAP, IL1A,
IL1R1, IL23A, IL23R, IL2RB, IL32, IL33R, IL40, IL4I1, IL5, IL5RA, IL6, IL6ST, IL9R, ILF2, ILF3, ILK, ILKAP, ILRUN, IMMP2L, IMMT, IMP4, IMPA2, IMPDH1, INAFM1, INCENP,
ING1, ING2, ING3, ING4, ING5, INHA, INHBE, INKA1, INKA2, INO80, INO80B, INO80B-WBP1, INO80C, INO80D, INPP5A, INPP5F, INPPL1, INSIG1, INSR, INSRR, INSYN2B, INTS10, INTS12, INTS13, INTS14,
INTS15, INTS2, INTS4, INTS5, INTS6, INTS6L, INTS7, INTS9, INVS, IP6K2, IPMK, IPO11, IPO13, IPO4, IPO5, IPO7, IPO8, IPO9, IPPK, IQANK1, IQCB1, IQCE, IQCH, IQCN, IQGAP1,
IQGAP2, IQGAP3, IQUB, IRAK1BP1, IRAK3, IRAK4, IREB2, IRF1, IRF2, IRF2BP1, IRF2BP2, IRF2BPL, IRF3, IRF6, IRF9, IRGQ, IRS2, IRX5, ISCA1, ISCA2, ISCU, ISG15, ISG20, ISG20L2, ISL2,
ISLR, ISLR2, ISOC1, ISOC2, IST1, ISY1, ISYNA1, ITCH, ITFG1, ITGA10, ITGA2B, ITGA5, ITGA7, ITGAV, ITGAX, ITGB1BP1, ITGB3BP, ITGB7, ITGB8, ITK, ITM2A, ITM2C, ITPA, ITPK1, ITPKA,
ITPKC, ITPR1, ITPR3, ITPRID2, ITPRIP, ITPRIPL2, ITSN1, IVD, IVNS1ABP, IWS1, IZUMO1, IZUMO4, JADE1, JADE2, JAGN1, JAK1, JAK2, JARID2, JKAMP, JMJD1C, JMJD6, JMY, JOSD1, JOSD2, JPH2,
JSRP1, JTB, JUN, JUNB, JUND, KANK2, KANSL1, KANSL2, KANTR, KARS1, KASH5, KAT2A, KAT2B, KAT5, KAT6A, KAT6B, KAT7, KATNA1, KATNAL1, KATNAL2, KATNB1, KATNBL1, KATNIP, KAZALD1, KBTBD2,
KBTBD4, KBTBD6, KBTBD8, KCMF1, KCNA7, KCNB1, KCNC3, KCND1, KCNH2, KCNH4, KCNH5, KCNH8, KCNIP2, KCNJ11, KCNJ14, KCNJ6, KCNK1, KCNK5, KCNMB1, KCNMB3, KCNN4, KCNQ5, KCTD1, KCTD10, KCTD14,
KCTD15, KCTD18, KCTD19, KCTD2, KCTD20, KCTD21, KCTD3, KCTD5, KCTD7, KCTD9, KDM1A, KDM1B, KDM2B, KDM3A, KDM3B, KDM4B, KDM4C, KDM5A, KDM5B, KDM5C, KDM6B, KDM7A, KDSR, KEAP1, KGD4,
KHDC1, KHDC4, KHDRBS1, KHNYN, KIAA0319, KIAA0319L, KIAA0513, KIAA0586, KIAA0753, KIAA0825, KIAA0930, KIAA1143, KIAA1191, KIAA1328, KIAA1586, KIAA1958, KIAA2013, KICS2, KIF11, KIF13A, KIF13B, KIF14, KIF15, KIF16B, KIF18A,
KIF18B, KIF1B, KIF20A, KIF21A, KIF22, KIF23, KIF2A, KIF2C, KIF9, KIFBP, KIFC1, KIFC2, KIN, KIRREL2, KISS1R, KIZ, KLC1, KLC4, KLF1, KLF10, KLF11, KLF16, KLF2, KLF3, KLF6,
KLF9, KLHDC1, KLHDC10, KLHDC3, KLHDC4, KLHDC8B, KLHDC9, KLHL11, KLHL18, KLHL20, KLHL21, KLHL22, KLHL26, KLHL27, KLHL32, KLHL36, KLHL5, KLHL6, KLHL7, KLK1, KLK10, KLK12, KLK13, KLK2, KLK8,
KLRG1, KMO, KMT2A, KMT2B, KMT2D, KMT2E, KMT5A, KMT5B, KMT5C, KNL1, KNTC1, KPNA2, KPNA4, KPNA5, KPNB1, KPTN, KRABD3, KRAS, KRCC1, KREMEN2, KRIT1, KRR1, KRT10-AS1, KRT18, KRT19,
KRT28, KRT3, KRT7, KRT8, KRTAP10-5, KRTAP10-6, KRTAP2-3, KRTAP2-4, KRTCAP2, KSR1, KTN1, KXD1, KYAT1, KYAT3, L2HGDH, L3HYPDH, L3MBTL1, LACTB, LACTB2, LAGE3, LAMA5, LAMB2, LAMC1, LAMP1, LAMTOR1,
LAMTOR2, LAMTOR4, LAMTOR5, LANCL1, LANCL2, LANCL3, LAP3, LAPTM4A, LAPTM4B, LARP1, LARP1B, LARP7, LARS1, LARS2, LAS1L, LASP1, LATS1, LBH, LBR, LBX2, LCA5, LCA5L, LCLAT1, LCMT1, LCMT2,
LCN10, LCN15, LCN8, LCOR, LCORL, LCP1, LCTL, LDAF1, LDAH, LDHA, LDLR, LDLRAD3, LDLRAP1, LEF1, LEMD2, LEMD3, LENG8, LEPR, LEPROT, LEPROTL1, LETM2, LETMD1, LFNG, LGALS1, LGI4,
LGR4, LHFPL2, LHX6, LIAS, LIG3, LIG4, LILRA2, LIMA1, LIMD1, LIMS1, LIN52, LIN54, LIN7B, LIN7C, LIN9, LINC02694, LINC02898, LINS1, LIPH, LIPT1, LITAFD, LLGL2, LLPH, LMAN2, LMBR1,
LMBR1L, LMF2, LMLN, LMNA, LMNB1, LMNB2, LMO2, LMO4, LMTK2, LNP1, LNPEP, LNPK, LNX2, LOC112694756, LOC402624, LOC645967, LOC730098, LONP2, LONRF1, LOXL3, LPCAT3, LPCAT4, LPIN2, LPIN3, LPXN,
LRATD2, LRBA, LRCH1, LRCH4, LRFN4, LRG1, LRIF1, LRIG2, LRMDA, LRP1, LRP10, LRP11, LRP2BP, LRP3, LRP6, LRPPRC, LRR1, LRRC14, LRRC20, LRRC23, LRRC27, LRRC36, LRRC37A3, LRRC37B, LRRC40,
LRRC41, LRRC42, LRRC45, LRRC46, LRRC47, LRRC4C, LRRC57, LRRC58, LRRC59, LRRC61, LRRC63, LRRC71, LRRC8A, LRRC8B, LRRC8C, LRRC8D, LRRC8E, LRRFIP2, LRRN3, LRTOMT, LRWD1, LSG1, LSM1, LSM10, LSM12,
LSM14A, LSM14B, LSM2, LSM3, LSM4, LSM5, LSM8, LSP1, LSR, LSS, LTA4H, LTAP1, LTBP1, LTBP3, LTBP4, LTK, LTN1, LTV1, LUC7L2, LUC7L3, LURAP1, LUZP1, LY75, LY9, LY96,
LYAR, LYL1, LYN, LYPD3, LYPD5, LYPLA2, LYRM1, LYRM2, LYRM4, LYSET, LYSMD1, LYSMD2, LYSMD3, LYSMD4, LYVE1, LZIC, LZTR1, LZTS3, M6PR, MACC1, MACF1, MACIR, MACO1, MAD1L1, MAD2L1,
MAD2L1BP, MADCAM1, MADD, MAF1, MAFF, MAFG, MAGEB2, MAGEF1, MAGI3, MAGIX, MAGOH, MAGOHB, MAIP1, MAK, MALSU1, MALT1, MAMDC4, MAML1, MAML2, MAML3, MAN1A1, MAN1A2, MAN1B1, MAN2A1, MAN2A2,
MAN2B2, MAN2C1, MANBA, MANBAL, MANEA, MAOA, MAP1A, MAP1B, MAP1LC3A, MAP1LC3B, MAP1S, MAP2K1, MAP2K2, MAP2K5, MAP3K1, MAP3K12, MAP3K13, MAP3K4, MAP3K5, MAP3K6, MAP3K7, MAP3K8, MAP4, MAP4K1, MAP4K2,
MAP4K3, MAP7D1, MAP9, MAPDA, MAPK1, MAPK10, MAPK14, MAPK1IP1L, MAPK3, MAPK6, MAPK8, MAPK8IP3, MAPK9, MAPKAP1, MAPKAPK3, MAPKAPK5, MAPKBP1, MAPRE2, MARCHF3, MARCHF5, MARCHF6, MARCHF7, MARCHF9, MARCKS, MARF1,
MARK2, MARK3, MARK4, MARS2, MAST3, MASTL, MAT2A, MAT2B, MATCAP1, MATCAP2, MATN1, MATR3, MAVS, MAX, MAZ, MBD1, MBD4, MBD5, MBD6, MBIP, MBLAC1, MBLAC2, MBNL1, MBOAT1, MBOAT2,
MBOAT7, MBTD1, MBTPS1, MBTPS2, MC5R, MCAM, MCCC2, MCEE, MCF2L2, MCFD2, MCIDAS, MCL1, MCM10, MCM2, MCM3, MCM3AP, MCM4, MCM5, MCM6, MCM7, MCM8, MCM9, MCMBP, MCOLN1, MCRIP1,
MCRIP2, MCRS1, MCU, MCUB, MCUR1, MDC1, MDGA1, MDH1, MDK, MDM2, MDM4, MDN1, ME1, MEAF6, MECOM, MECR, MED13, MED14, MED15, MED17, MED18, MED19, MED20, MED21, MED22,
MED23, MED27, MED29, MED30, MED4, MED6, MED8, MED9, MEF2A, MEF2B, MEF2C, MEF2D, MEGF11, MEGF8, MEGF9, MEIS1, MEIS2, MELK, MELTF, MEMO1, MEPCE, MERTK, MESD, METAP1, METAP2,
METTL1, METTL13, METTL14, METTL15, METTL16, METTL18, METTL21A, METTL23, METTL25, METTL25B, METTL26, METTL2A, METTL3, METTL4, METTL5, METTL8, MEX3A, MEX3B, MEX3C, MEX3D, MFAP1, MFAP3, MFAP3L, MFF, MFHAS1,
MFN1, MFN2, MFSD11, MFSD12, MFSD2B, MFSD8, MGAT1, MGAT2, MGAT4B, MGAT5, MGLL, MGME1, MGST2, MGST3, MIA3, MIB1, MIB2, MICAL3, MICALL1, MICALL2, MICB, MICOS10, MICOS10-NBL1, MICU1, MID1IP1,
MIDEAS, MIDN, MIEN1, MIF, MIGA1, MIMS1, MINDY1, MINDY2, MINDY4, MIP, MIPOL1, MIS12, MIS18A, MIS18BP1, MISFA, MITD1, MIX23, MKKS, MKLN1, MKNK1, MKRN1, MKRN2, MKRN3, MKS1, MLEC,
MLF1, MLF2, MLH1, MLH3, MLKL, MLLT1, MLLT10, MLLT11, MLLT6, MLX, MLXIP, MLYCD, MMADHC, MMD, MMP11, MMP15, MMUT, MNAT1, MNMIP1, MNS1, MNT, MNX1, MOB3A, MOB3C, MOB4,
MOCOS, MOGAT2, MOGS, MON2, MORC2, MORF4L1, MORN1, MORN2, MORN5, MOSMO, MOSPD1, MOSPD2, MOSPD3, MOV10, MPC2, MPDU1, MPHOSPH10, MPHOSPH9, MPI, MPLKIP, MPND, MPPE1, MPRIP, MPV17L2, MPZ,
MPZL1, MPZL3, MRFAP1L1, MRGBP, MRI1, MRM1, MRM2, MRM3, MRNIP, MRO, MROH8, MRPL1, MRPL13, MRPL14, MRPL15, MRPL16, MRPL17, MRPL18, MRPL19, MRPL21, MRPL22, MRPL3, MRPL30, MRPL33, MRPL34,
MRPL35, MRPL36, MRPL38, MRPL39, MRPL4, MRPL40, MRPL44, MRPL46, MRPL47, MRPL48, MRPL49, MRPL50, MRPL51, MRPL52, MRPL54, MRPL55, MRPL57, MRPL58, MRPL9, MRPS10, MRPS11, MRPS12, MRPS14, MRPS15, MRPS16,
MRPS17, MRPS18A, MRPS18B, MRPS18C, MRPS21, MRPS23, MRPS24, MRPS25, MRPS26, MRPS27, MRPS28, MRPS31, MRPS33, MRPS34, MRPS35, MRPS7, MRRF, MRTFA, MRTO4, MS4A1, MS4A3, MSANTD2, MSANTD3, MSH3, MSH4,
MSH5, MSI2, MSL1, MSL3, MSLNL, MSMO1, MSMP, MSRB2, MST1R, MSTO1, MT2A, MTA1, MTA2, MTAP, MTBP, MTCH1, MTCL2, MTCP1, MTDH, MTERF1, MTERF2, MTERF3, MTF1, MTF2, MTFP1,
MTFR1, MTFR1L, MTFR2, MTG2, MTHFD2, MTHFD2L, MTHFS, MTHFSD, MTIF2, MTIF3, MTLN, MTMR14, MTMR4, MTMR9, MTPN, MTREX, MTRF1L, MTRFR, MTTP, MTURN, MTX1, MTX2, MUC1, MUL1, MUTYH,
MVB12A, MVK, MX2, MXD3, MXI1, MYB, MYBBP1A, MYBL2, MYBPC2, MYBPHL, MYC, MYCBP2, MYCL, MYD88, MYH11, MYH9, MYL12A, MYL12B, MYL4, MYL5, MYL6, MYL6B, MYLIP, MYNN, MYO15A,
MYO18A, MYO18B, MYO19, MYO1D, MYO1H, MYO6, MYO9A, MYO9B, MYRIP, MYSM1, MZF1, MZT1, N4BP1, N4BP2, N4BP2L2, N4BP3, NAA11, NAA15, NAA16, NAA25, NAA35, NAA38, NAA40, NAA50, NAA80,
NAB1, NAB2, NABP1, NABP2, NACC1, NADK, NADK2, NAE1, NAF1, NAGA, NAGK, NAGLU, NAIF1, NANOS3, NANP, NAP1L1, NAPA, NAPEPLD, NAPRT, NAPSA, NARF, NARS1, NARS2, NASP, NAT10,
NAT9, NATD1, NAXE, NBAS, NBDY, NBEAL1, NBEAL2, NBL1, NBN, NBPF1, NBPF11, NBPF12, NBPF19, NBR1, NCAPD2, NCAPD3, NCAPG2, NCAPH, NCAPH2, NCBP1, NCBP2, NCBP2AS2, NCDN, NCEH1, NCF2,
NCK1, NCKAP1, NCKAP1L, NCKAP5L, NCLN, NCOA1, NCOA3, NCOA4, NCOA6, NCOA7, NCR1, NCR3, NCR3LG1, NCSTN, NDC80, NDE1, NDFIP2, NDRG2, NDRG3, NDST2, NDUFA1, NDUFA12, NDUFA13, NDUFA2, NDUFA3,
NDUFA7, NDUFA9, NDUFAB1, NDUFAF1, NDUFAF3, NDUFAF4, NDUFAF5, NDUFAF6, NDUFAF8, NDUFB1, NDUFB10, NDUFB2, NDUFB3, NDUFB5, NDUFB6, NDUFB7, NDUFB8, NDUFB9, NDUFC2, NDUFC2-KCTD14, NDUFS1, NDUFS3, NDUFS4, NDUFS5, NDUFS6,
NDUFS7, NDUFS8, NDUFV1, NDUFV2, NDUFV3, NEBL, NECAB3, NECAP2, NECTIN2, NEDD1, NEDD4, NEDD4L, NEDD8, NEDD8-MDP1, NEIL1, NEK1, NEK10, NEK2, NEK3, NEK4, NEK7, NEK8, NEK9, NELFA, NELFB,
NELFE, NEMF, NEMP1, NEMP2, NES, NET1, NEU1, NEURL2, NF1, NFAT5, NFATC1, NFATC2, NFATC2IP, NFATC3, NFATC4, NFE2, NFE2L1, NFE2L2, NFIB, NFIC, NFIL3, NFIX, NFKB1, NFKB2, NFKBIA,
NFKBIB, NFKBID, NFKBIE, NFKBIL1, NFKBIZ, NFRKB, NFS1, NFU1, NFX1, NFYA, NFYC, NGLY1, NGRN, NHERF1, NHERF2, NHLRC2, NHLRC3, NHP2, NIBAN1, NICN1, NIF3L1, NIFK, NIN, NIP7, NIPA1,
NIPA2, NIPAL1, NIPAL3, NIPBL, NIPSNAP1, NIPSNAP2, NIPSNAP3B, NIT1, NIT2, NKAP, NKAPD1, NKG7, NKIRAS1, NKRF, NKTR, NLE1, NLGN2, NLN, NLRP12, NLRP6, NLRP7, NLRX1, NMB, NME1, NME2,
NME3, NME4, NME6, NME7, NMI, NMNAT1, NMNAT3, NMRK1, NMT1, NMT2, NMU, NNT, NOA1, NOC3L, NOC4L, NOCT, NOD1, NOL10, NOL11, NOL12, NOL3, NOL4L, NOL6, NOL7, NOL8,
NOL9, NOLC1, NOM1, NOMO1, NOP10, NOP16, NOP2, NOP53, NOP56, NOP58, NOP9, NOS3, NOSIP, NOTCH1, NOTCH2NLA, NOXA1, NPAT, NPDC1, NPEPPS, NPHP1, NPHP3, NPHP4, NPHS1, NPIPB2, NPL,
NPLOC4, NPM3, NPW, NQO1, NQO2, NR1D1, NR1D2, NR1H2, NR2C1, NR2C2, NR2F2, NR2F6, NR3C1, NR4A1, NR4A2, NR4A3, NR5A1, NR6A1, NRAS, NRBF2, NRBP1, NRDC, NRDE2, NREP, NRF1,
NRIP1, NRL, NRN1, NRSN2, NRXN2, NSA2, NSD1, NSD2, NSD3, NSG2, NSL1, NSMAF, NSMCE1, NSMCE2, NSMCE3, NSUN2, NSUN4, NSUN6, NT5C2, NT5C3A, NT5C3B, NT5DC1, NT5DC2, NTAQ1, NTMT1,
NTPCR, NTRK1, NUBP1, NUBP2, NUBPL, NUCB1, NUCB2, NUCKS1, NUDCD1, NUDCD2, NUDCD3, NUDT15, NUDT17, NUDT18, NUDT19, NUDT2, NUDT22, NUDT3, NUDT4, NUDT4B, NUDT5, NUDT6, NUDT8, NUDT9, NUF2,
NUFIP1, NUFIP2, NUMA1, NUMB, NUMBL, NUP107, NUP133, NUP153, NUP155, NUP160, NUP188, NUP205, NUP210, NUP214, NUP37, NUP42, NUP43, NUP54, NUP58, NUP62, NUP85, NUP93, NUP98, NUS1, NUSAP1,
NUTF2, NUTM1, NVL, NXN, NXT1, NXT2, OAS3, OAT, OAZ1, OAZ2, OBI1, OBSCN-AS1, OBSL1, OCA2, OCEL1, OCIAD1, ODAD1, ODAD3, ODAD4, ODC1, ODR4, OGA, OGDH, OGFOD2, OGG1,
OGT, OIP5, OLA1, OMA1, OPA1, OPA3, OPN1SW, OPRL1, OPTN, OR2AT4, OR2V1, OR51B2, OR7G1, ORAI3, ORC1, ORC2, ORC3, ORC4, ORC5, ORC6, ORMDL1, ORMDL2, ORMDL3, OSBP, OSBP2,
OSBPL11, OSBPL6, OSBPL7, OSBPL8, OSBPL9, OSER1, OSGEP, OSGIN1, OST4, OSTC, OTOP2, OTUB1, OTUB2, OTUD4, OTUD5, OTUD6B, OTUD7A, OTUD7B, OTULIN, OTX1, OXA1L, OXCT1, OXLD1, OXNAD1, OXSM,
OXSR1, P2RX5, P2RY1, P3H1, P3H3, P4HA1, P4HA2, P4HTM, PA2G4, PAAT, PABIR1, PABIR2, PABIR3, PABPC1, PABPC4, PABPN1, PACC1, PACRGL, PACS1, PADI2, PAF1, PAFAH1B2, PAFAH2, PAGR1, PAH,
PAICS, PAIP2, PAK1, PAK1IP1, PAK4, PALB2, PALM2AKAP2, PAN2, PAN3, PANK3, PANX1, PAOX, PAPOLG, PAPSS1, PAQR3, PAQR4, PARD6A, PARD6B, PARK7, PARL, PARN, PARP10, PARP12, PARP14, PARP15,
PARP2, PARP4, PARP6, PARP9, PARPBP, PARVB, PASK, PATL1, PATL2, PATZ1, PAXBP1, PAXIP1, PAXX, PBK, PBLD, PBRM1, PBX2, PBX3, PBXIP1, PCBP1, PCBP2, PCBP4, PCCA, PCDH1, PCDH12,
PCDH15, PCDHGA11, PCED1B, PCF11, PCGF1, PCGF2, PCGF3, PCID2, PCK1, PCK2, PCLAF, PCM1, PCNA, PCNP, PCNX2, PCNX3, PCNX4, PCOLCE, PCOLCE2, PCSK4, PCSK7, PCSK9, PCTP, PCYOX1, PCYOX1L,
PCYT1A, PDAP1, PDCD10, PDCD11, PDCD2, PDCD2L, PDCD4, PDCD5, PDCD6IP, PDCD7, PDCL, PDCL3, PDE11A, PDE2A, PDE3B, PDE4A, PDE6D, PDE6G, PDE7A, PDE8A, PDF, PDGFC, PDGFRB, PDHA1, PDHX,
PDIA4, PDIA5, PDIK1L, PDK1, PDLIM1, PDLIM5, PDLIM7, PDP1, PDPK1, PDS5A, PDS5B, PDSS1, PDSS2, PDXK, PDXP, PDZD11, PDZD2, PDZD9, PDZK1IP1, PEAK1, PEAK3, PEAR1, PECR, PEF1, PELI2,
PELP1, PEMT, PER1, PES1, PET100, PEX1, PEX11A, PEX11B, PEX12, PEX13, PEX14, PEX26, PEX3, PEX39, PEX6, PFAS, PFDN1, PFDN2, PFDN4, PFDN5, PFKFB2, PFKFB3, PFKFB4, PFKL, PFKM,
PFKP, PFN1, PFN2, PGAM1, PGAP1, PGAP2, PGAP4, PGBD2, PGBD3, PGBD4, PGD, PGGHG, PGGT1B, PGK1, PGLYRP4, PGM2, PGM2L1, PGP, PGPEP1, PGRMC2, PHC1, PHC2, PHF1, PHF11, PHF12,
PHF13, PHF20, PHF21A, PHF23, PHF3, PHF5A, PHF6, PHF7, PHF8, PHGDH, PHIP, PHKA2, PHKG2, PHLDA2, PHLDB1, PHLDB3, PHLPP1, PHPT1, PHRF1, PHTF1, PHTF2, PHYH, PI4K2B, PI4KB, PIAS1,
PIAS4, PICALM, PIDD1, PIERCE2, PIF1, PIGB, PIGBOS1, PIGC, PIGF, PIGG, PIGK, PIGL, PIGM, PIGN, PIGO, PIGP, PIGS, PIGV, PIGW, PIGX, PIGY, PIH1D1, PIH1D2, PIK3AP1, PIK3C2A,
PIK3C2B, PIK3CA, PIK3CB, PIK3CG, PIK3IP1, PIK3R1, PIK3R2, PIK3R3, PIK3R4, PIKFYVE, PIM1, PIM2, PIMREG, PIN1, PINLYP, PINX1, PIP4K2A, PIP4K2B, PIP4P1, PIP4P2, PIP5K1A, PIP5K1C, PIP5KL1, PIPOX, PIR,
PISD, PITHD1, PITPNA, PITPNM1, PITRM1, PITX1, PITX3, PIWIL4, PJA1, PJA2, PJVK, PKD2L2, PKIA, PKIB, PKLR, PKM, PKMYT1, PKN1, PKN2, PKN3, PKNOX1, PKP4, PLA2G12A, PLA2G4C, PLA2G6,
PLAA, PLAAT5, PLAC9, PLAG1, PLAU, PLBD2, PLCB3, PLCD3, PLCG1, PLCH1, PLCL1, PLCXD1, PLCXD2, PLD1, PLEC, PLEKHA3, PLEKHA4, PLEKHA8, PLEKHB2, PLEKHF1, PLEKHF2, PLEKHG1, PLEKHG2, PLEKHH3, PLEKHJ1,
PLEKHM3, PLEKHO2, PLIN3, PLK3, PLK4, PLLP, PLOD1, PLPP6, PLPPR3, PLS1, PLSCR1, PLSCR3, PLTP, PLVAP, PLXDC1, PLXNA2, PLXNA3, PLXNC1, PLXND1, PMF1, PMPCB, PMS1, PMVK, PNISR, PNKD,
PNKP, PNMA1, PNMA8C, PNN, PNO1, PNOC, PNPLA1, PNPLA4, PNPLA7, PNPLA8, PNPO, PNPT1, PNRC1, PNRC2, POC1A, POC1B, POC1B-GALNT4, POC5, PODNL1, POFUT1, POFUT3, POFUT4, POGK, POGLUT1, POGLUT2,
POGLUT3, POGZ, POLA1, POLA2, POLB, POLD3, POLD4, POLDIP2, POLDIP3, POLE2, POLE3, POLE4, POLG, POLG2, POLH, POLI, POLK, POLM, POLN, POLQ, POLR1A, POLR1B, POLR1D, POLR1E, POLR1F,
POLR1G, POLR1H, POLR2A, POLR2C, POLR2D, POLR2H, POLR2J, POLR2K, POLR2M, POLR3A, POLR3B, POLR3C, POLR3D, POLR3E, POLR3GL, POLRMT, POM121, POM121L2, POMP, PON2, POP4, POP5, POP7, POR, PORCN,
POT1, POU2F1, POU3F2, POU4F1, POU6F1, PPA1, PPA2, PPAN, PPARGC1B, PPAT, PPDPF, PPFIA1, PPFIA3, PPFIA4, PPFIBP1, PPHLN1, PPIA, PPID, PPIG, PPIH, PPIL1, PPIL2, PPIL3, PPIL4, PPIL6,
PPIP5K2, PPM1A, PPM1B, PPM1D, PPM1F, PPM1G, PPM1H, PPM1J, PPM1K, PPM1L, PPOX, PPP1CB, PPP1CC, PPP1R11, PPP1R12A, PPP1R12C, PPP1R13L, PPP1R14A, PPP1R14B, PPP1R15A, PPP1R15B, PPP1R16A, PPP1R18, PPP1R1C, PPP1R2,
PPP1R21, PPP1R35, PPP1R3D, PPP1R3E, PPP1R3F, PPP1R8, PPP1R9B, PPP2CA, PPP2CB, PPP2R1B, PPP2R3B, PPP2R3C, PPP2R5A, PPP2R5C, PPP2R5E, PPP3CA, PPP3CB, PPP3R1, PPP4C, PPP4R1, PPP4R2, PPP4R3A, PPP4R3B, PPP5C, PPP5D1P,
PPP6C, PPP6R1, PPP6R2, PPP6R3, PPRC1, PPT2, PPTC7, PPWD1, PQBP1, PRADC1, PRAM1, PRAME, PRC1, PRCC, PRCP, PRDM1, PRDM10, PRDM15, PRDM8, PRDX2, PRDX3, PRDX5, PRELID1, PRELID2, PRELID3A,
PREP, PREPL, PREX1, PREX2, PRH1, PRICKLE3, PRICKLE4, PRIM1, PRIMPOL, PRKAA1, PRKAB1, PRKAB2, PRKACA, PRKAG1, PRKAR1A, PRKAR2B, PRKCA, PRKCE, PRKCI, PRKCQ, PRKCSH, PRKDC, PRKRA, PRMT2, PRMT3,
PRMT5, PRMT6, PRMT9, PROB1, PROCA1, PRORP, PROS1, PROSER1, PRP4K, PRPF18, PRPF3, PRPF31, PRPF38A, PRPF38B, PRPF40A, PRPF40B, PRPF6, PRPS1, PRPSAP1, PRR11, PRR12, PRR13, PRR14, PRR14L, PRR15,
PRR3, PRR4, PRR7, PRRC1, PRRC2A, PRRC2B, PRRC2C, PRRG2, PRRT1, PRRT3, PRSS16, PRSS23, PRTFDC1, PRUNE1, PRXL2B, PRXL2C, PSAP, PSAT1, PSCA, PSD, PSD4, PSEN1, PSIP1, PSKH1, PSMA1,
PSMA2, PSMA3, PSMA4, PSMA5, PSMA7, PSMB1, PSMB2, PSMB3, PSMB4, PSMB6, PSMB7, PSMC2, PSMC3, PSMC3IP, PSMC4, PSMC6, PSMD1, PSMD10, PSMD11, PSMD12, PSMD13, PSMD3, PSMD5, PSMD7, PSMD8,
PSMD9, PSME2, PSME3, PSME3IP1, PSME4, PSMF1, PSMG1, PSMG2, PSMG3, PSMG4, PSORS1C1, PSPH, PSRC1, PSTK, PSTPIP2, PTAR1, PTBP3, PTCD1, PTCD2, PTCD3, PTCH1, PTDSS1, PTDSS2, PTEN, PTER,
PTGDR2, PTGER1, PTGES3, PTGIR, PTGR3, PTH2, PTK2, PTK2B, PTK6, PTMA, PTMS, PTOV1, PTP4A1, PTP4A2, PTPA, PTPDC1, PTPMT1, PTPN1, PTPN11, PTPN12, PTPN13, PTPN18, PTPN22, PTPN23, PTPN4,
PTPN6, PTPN7, PTPN9, PTPRA, PTPRC, PTPRF, PTPRJ, PTPRM, PTPRS, PTRH1, PTRH2, PTTG1, PUDP, PUM1, PUM2, PUM3, PURA, PURB, PURG, PUS1, PUS10, PUS7, PUS7L, PUSL1, PVR,
PWP1, PXT1, PXYLP1, PYCR3, PYM1, PYROXD1, PYROXD2, PYURF, QKI, QNG1, QPCTL, QSER1, QSOX1, QSOX2, QTGAL, QTMAN, QTRT1, QTRT2, R3HCC1, R3HDM1, R3HDM2, R3HDM4, RAB10, RAB11A, RAB11B,
RAB11FIP1, RAB11FIP3, RAB12, RAB13, RAB14, RAB18, RAB1A, RAB1B, RAB21, RAB23, RAB24, RAB26, RAB27A, RAB28, RAB29, RAB2A, RAB2B, RAB30, RAB31, RAB33B, RAB34, RAB35, RAB37, RAB3D, RAB3GAP1,
RAB3GAP2, RAB3IL1, RAB42, RAB4B, RAB5A, RAB5B, RAB5IF, RAB6A, RAB7A, RAB7B, RAB8B, RAB9A, RABAC1, RABEP1, RABEP2, RABEPK, RABGAP1, RABGAP1L, RABGEF1, RABGGTA, RABGGTB, RABL2B, RABL6, RAC1, RAC2,
RAC3, RAD1, RAD17, RAD18, RAD21, RAD23A, RAD23B, RAD51, RAD51AP1, RAD51C, RAD52, RAD54B, RAD54L, RAD54L2, RAD9A, RAD9B, RADIL, RAE1, RAF1, RAG1, RAI14, RALA, RALB, RALBP1, RALGAPA1,
RALGAPB, RALGDS, RALY, RAN, RANBP1, RANBP10, RANBP2, RANBP6, RANBP9, RANGAP1, RAP1B, RAP1GAP, RAP1GDS1, RAP2B, RAP2C, RAPGEF1, RAPGEF6, RAPH1, RARA, RARG, RARS1, RARS2, RASA1, RASA2, RASAL2,
RASGRF1, RASGRP1, RASGRP2, RASGRP3, RASGRP4, RASIP1, RASSF1, RASSF2, RASSF4, RAVER1, RB1, RB1CC1, RBBP4, RBBP5, RBBP6, RBBP7, RBCK1, RBFA, RBFOX2, RBIS, RBKS, RBL1, RBM10, RBM12, RBM12B
